# 14724567-Table1

Organism: Homo sapiens
Source: Harmonizome dataset GeneSigDB Published Gene Signatures
Set type: PubMedID
Association: gene-PubMedID associations by PubMedID of publication reporting gene signature
Measurement: association by data aggregation

Genes (98):
- ACO1 (aconitase 1)
- ANXA3 (annexin A3)
- ANXA4 (annexin A4)
- ANXA6 (annexin A6)
- ARL1 (ARF like GTPase 1)
- ARPC1B (actin related protein 2/3 complex subunit 1B)
- ATF4 (activating transcription factor 4)
- BHLHE40 (basic helix-loop-helix family member e40)
- BID (BH3 interacting domain death agonist)
- BIRC2 (baculoviral IAP repeat containing 2)
- BIRC3 (baculoviral IAP repeat containing 3)
- BIRC5 (baculoviral IAP repeat containing 5)
- BNC1 (basonuclin zinc finger protein 1)
- BNIP3 (BCL2 interacting protein 3)
- CCNB1 (cyclin B1)
- CCNB2 (cyclin B2)
- CCNG2 (cyclin G2)
- CDC25A (cell division cycle 25A)
- CDC25B (cell division cycle 25B)
- CDH1 (cadherin 1)
- CDK2 (cyclin dependent kinase 2)
- CDK2AP1 (cyclin dependent kinase 2 associated protein 1)
- CDK4 (cyclin dependent kinase 4)
- CDKL1 (cyclin dependent kinase like 1)
- CELSR1 (cadherin EGF LAG seven-pass G-type receptor 1)
- CHST3 (carbohydrate sulfotransferase 3)
- CNPY2 (canopy FGF signaling regulator 2)
- CYP1B1 (cytochrome P450 family 1 subfamily B member 1)
- CYP24A1 (cytochrome P450 family 24 subfamily A member 1)
- DAD1 (defender against cell death 1)
- DLC1 (DLC1 Rho GTPase activating protein)
- DSE (dermatan sulfate epimerase)
- DSP (desmoplakin)
- E2F1 (E2F transcription factor 1)
- E2F2 (E2F transcription factor 2)
- EFEMP1 (EGF-like fibulin extracellular matrix protein 1)
- EFNB2 (ephrin B2)
- EIF2S3 (eukaryotic translation initiation factor 2 subunit gamma)
- EMP1 (epithelial membrane protein 1)
- EPCAM (epithelial cell adhesion molecule)
- F3 (coagulation factor III, tissue factor)
- GADD45A (growth arrest and DNA damage inducible alpha)
- GAS6 (growth arrest specific 6)
- GATD3 (glutamine amidotransferase class 1 domain containing 3)
- GCN1 (GCN1 activator of EIF2AK4)
- GNG11 (G protein subunit gamma 11)
- GSTM3 (glutathione S-transferase mu 3)
- GULP1 (GULP PTB domain containing engulfment adaptor 1)
- HMOX1 (heme oxygenase 1)
- HNRNPA0 (heterogeneous nuclear ribonucleoprotein A0)
- ID2 (inhibitor of DNA binding 2)
- IGF1R (insulin like growth factor 1 receptor)
- IGFBP3 (insulin like growth factor binding protein 3)
- IGFBP4 (insulin like growth factor binding protein 4)
- IGFBP6 (insulin like growth factor binding protein 6)
- IL11 (interleukin 11)
- JUND (JunD proto-oncogene, AP-1 transcription factor subunit)
- KRT8 (keratin 8)
- LIMA1 (LIM domain and actin binding 1)
- LMNB1 (lamin B1)
- LOX (lysyl oxidase)
- MAPT (microtubule associated protein tau)
- MARK3 (microtubule affinity regulating kinase 3)
- MARS1 (methionyl-tRNA synthetase 1)
- MTA2 (metastasis associated 1 family member 2)
- MYL9 (myosin light chain 9)
- NOL3 (nucleolar protein 3)
- NQO2 (N-ribosyldihydronicotinamide:quinone dehydrogenase 2)
- OPN3 (opsin 3)
- PAPSS2 (3'-phosphoadenosine 5'-phosphosulfate synthase 2)
- PRKCSH (PRKCSH beta subunit of glucosidase II)
- RAN (RAN, member RAS oncogene family)
- RFC5 (replication factor C subunit 5)
- RGS2 (regulator of G protein signaling 2)
- RSU1 (Ras suppressor protein 1)
- SLC39A7 (solute carrier family 39 member 7)
- SNRPF (small nuclear ribonucleoprotein polypeptide F)
- SOCS2 (suppressor of cytokine signaling 2)
- STC2 (stanniocalcin 2)
- STK17A (serine/threonine kinase 17a)
- TAF6L (TATA-box binding protein associated factor 6 like)
- TDG (thymine DNA glycosylase)
- TFAM (transcription factor A, mitochondrial)
- TGFA (transforming growth factor alpha)
- TMSB15A (thymosin beta 15A)
- TNC (tenascin C)
- TNFAIP3 (TNF alpha induced protein 3)
- TNFAIP8 (TNF alpha induced protein 8)
- TNFRSF10D (TNF receptor superfamily member 10d)
- TNNC1 (troponin C1, slow skeletal and cardiac type)
- TPD52L1 (TPD52 like 1)
- TPD52L2 (TPD52 like 2)
- TPM1 (tropomyosin 1)
- TPM4 (tropomyosin 4)
- TRIB1 (tribbles pseudokinase 1)
- TSPAN13 (tetraspanin 13)
- TUBB2B (tubulin beta 2B class IIb)
- UBE2N (ubiquitin conjugating enzyme E2 N)

Study: PMID:14724567
Link: http://genesigdb.org/genesigdb/signaturedetail.jsp?signatureId=14724567-Table1
